Organism: Mus musculus
Source: DIANA-TarBase v9 (part 2 of 2)

Targets supported by HITS-CLIP, continued:
mt-Nd1, mt-Nd2, mt-Nd4, mt-Nd5, mt-Nd6, Mta1, Mta3, Mtbp, Mtch1, Mtch2, Mtcl2, Mtdh, Mtf1, Mtf2, Mtfr1l, Mthfd1l, Mthfd2, Mthfr, Mtln, Mtm1, Mtmr10, Mtmr12, Mtmr14, Mtmr2, Mtmr3,
Mtmr4, Mtmr6, Mtmr7, Mtmr9, Mtnap1, Mto1, Mtor, Mtpap, Mtpn, Mtr, Mtrex, Mtrr, Mtss1, Mtss2, Mtus1, Mtx2, Musk, Mustn1, Mvp, Mxd1, Mxd4, Mxi1, Mxra7, Myadm, Myb,
Mybl1, Myc, Mycbp, Mycbp2, Mycl, Myd88, Myf5, Myg1, Myh1, Myh10, Myh3, Myh4, Myh7, Myh8, Myh9, Myl12a, Myl9, Mylip, Mylk, Mylk2, Mylk4, Mylpf, Mynn, Myo10, Myo18a,
Myo19, Myo1c, Myo1e, Myo1g, Myo5a, Myo6, Myo9a, Myo9b, Myod1, Myof, Myog, Myom1, Myom2, Myorg, Mysm1, N4bp1, N4bp2, N4bp2l1, N4bp2l2, Naa12, Naa15, Naa16, Naa25, Naa30, Naa35,
Naa40, Naa50, Naa60, Nab1, Nab2, Nabp1, Naca, Nacc1, Nacc2, Nadk, Nae1, Nagk, Nampt, Nanos1, Nans, Nap1l1, Nap1l4, Napa, Napepld, Narf, Nasp, Nat10, Natd1, Nav1, Nav2,
Naxe, Nbas, Nbea, Nbeal1, Nbeal2, Nbr1, Ncam1, Ncapd2, Ncapd3, Ncapg, Ncapg2, Ncaph, Ncbp1, Ncbp3, Nceh1, Nck1, Nck2, Nckap1, Nckap1l, Ncln, Ncoa1, Ncoa2, Ncoa3, Ncoa5, Ncoa6,
Ncoa7, Ncor1, Ncor2, Ncstn, Nde1, Ndel1, Ndfip1, Ndfip2, Ndrg1, Ndrg2, Ndrg3, Ndrg4, Ndst1, Ndst2, Ndufa1, Ndufa10, Ndufa5, Ndufa9, Ndufab1, Ndufaf4, Ndufaf6, Ndufb2, Ndufb3, Ndufb8, Ndufb9,
Ndufc2, Ndufs1, Ndufs2, Ndufs7, Ndufv1, Ndufv2, Neb, Necap1, Nectin4, Nedd1, Nedd4, Nedd9, Nek1, Nek2, Nek6, Nek7, Nek9, Nelfa, Nelfb, Nemf, Nemp1, Nemp2, Neo1, Nes, Net1,
Neto2, Neu1, Neu3, Neurl4, Nf1, Nf2, Nfat5, Nfatc1, Nfatc2, Nfatc3, Nfe2l1, Nfe2l2, Nfia, Nfib, Nfic, Nfil3, Nfix, Nfkb1, Nfkb2, Nfkbia, Nfkbiz, Nfrkb, Nfs1, Nfu1, Nfxl1,
Nfya, Nfyb, Ngdn, Ngly1, Ngrn, Nherf1, Nhlrc2, Nhlrc3, Nhs, Niban1, Niban2, Nid1, Nid2, Nif3l1, Nifk, Nin, Nipa2, Nipal3, Nipbl, Nipsnap2, Nisch, Nit2, Nkap, Nkapd1, Nkrf,
Nktr, Nlgn2, Nlk, Nln, Nlrc3, Nlrc5, Nmd3, Nme1, Nme1-nme2, Nme4, Nmi, Nmnat1, Nmral1, Nmt1, Nmt2, Nnt, Noct, Nol10, Nol11, Nol4l, Nol7, Nol8, Nom1, Nono, Nop16,
Nop2, Nop53, Nop56, Nop58, Nop9, Nos2, Nosip, Notch1, Notch2, Notch3, Nox4, Npas2, Npat, Npc1, Npc2, Npepl1, Npepps, Nploc4, Npm1, Nptn, Nptxr, Nr1d1, Nr1d2, Nr1h2, Nr2c1,
Nr2c2, Nr2f2, Nr2f6, Nr3c1, Nr4a1, Nr4a2, Nr4a3, Nr5a2, Nr6a1, Nras, Nrbp1, Nrdc, Nrip1, Nrn1, Nrp2, Nrros, Nsd1, Nsd2, Nsd3, Nsdhl, Nsg2, Nsmaf, Nsun4, Nsun6, Nt5c3,
Nt5dc1, Nt5dc2, Nt5dc3, Ntan1, Ntn4, Ntng2, Nub1, Nucb1, Nucks1, Nudcd3, Nudt16, Nudt18, Nudt4, Nudt5, Nudt9, Nufip1, Nufip2, Numa1, Numb, Numbl, Nup107, Nup133, Nup153, Nup155, Nup160,
Nup205, Nup210, Nup214, Nup35, Nup37, Nup43, Nup50, Nup54, Nup58, Nup62, Nup85, Nup88, Nup98, Nus1, Nusap1, Nvl, Nxf1, Nxpe2, Nxpe3, Nxt1, Nxt2, Oard1, Oas3, Oaz2, Obscn,
Obsl1, Ociad1, Ocrl, Odc1, Odf2l, Ofd1, Oga, Ogdh, Ogfod1, Ogfod2, Ogfod3, Ogfr, Ogfrl1, Ogn, Ogt, Oip5, Olfm1, Olfml2b, Opa1, Orai1, Orai3, Orc2, Orc5, Orc6, Ormdl1,
Ormdl2, Osbp, Osbpl11, Osbpl2, Osbpl3, Osbpl7, Osbpl8, Osbpl9, Osgin2, Osm, Osmr, Ostf1, Ostm1, Otub1, Otud1, Otud4, Otud7b, Otulin, Ovca2, Oxct1, Oxr1, Oxsm, Oxsr1, P2rx4, P2ry1,
P2ry10, P2ry10b, P2ry12, P3h4, P4ha1, P4ha2, P4hb, Pabir2, Pabpc1, Pacs1, Pacs2, Pacsin2, Padi2, Paf1, Pafah1b1, Pafah1b2, Pag1, Paics, Paip1, Paip2, Paip2b, Pak1ip1, Pak2, Pak3, Pak4,
Pak6, Pakap, Palb2, Palld, Pals1, Pals2, Pam, Pan2, Pan3, Pank1, Pank2, Pank3, Panx1, Papola, Papolg, Paqr3, Paqr4, Paqr7, Pard6b, Pard6g, Parg, Parn, Parp1, Parp10, Parp14,
Parp2, Parp3, Parp4, Parp6, Parp9, Parpbp, Parva, Parvb, Parvg, Pask, Patj, Patl1, Patz1, Pax7, Paxbp1, Paxip1, Pbdc1, Pbk, Pbrm1, Pbx3, Pbxip1, Pcbp1, Pcbp2, Pcdh19, Pcdh7,
Pcdhb17, Pcdhb18, Pcdhga12, Pcdhgc3, Pcf11, Pcgf2, Pcgf3, Pcgf5, Pcgf6, Pcif1, Pclaf, Pcm1, Pcmt1, Pcmtd1, Pcmtd2, Pcna, Pcnx1, Pcnx3, Pcnx4, Pcolce, Pcx, Pcyox1, Pcyt1a, Pcyt1b, Pcyt2,
Pdap1, Pdcd10, Pdcd11, Pdcd1lg2, Pdcd4, Pdcd5, Pdcd6ip, Pdcd7, Pdcl, Pde12, Pde2a, Pde3b, Pde4a, Pde4b, Pde4d, Pde5a, Pde7a, Pdgfrl, Pdha1, Pdhb, Pdhx, Pdia3, Pdia4, Pdia6, Pdik1l,
Pdk1, Pdk2, Pdk3, Pdlim3, Pdlim5, Pdlim7, Pdp1, Pdp2, Pdpk1, Pdpr, Pdrg1, Pds5a, Pds5b, Pdss2, Pdxdc1, Pdzd11, Pdzd8, Peak1, Pear1, Pecam1, Peg10, Peli1, Peli2, Pelp1, Penk,
Pepd, Per1, Per3, Pex1, Pex19, Pex2, Pex3, Pex6, Pfas, Pfdn4, Pfkfb3, Pfkl, Pfkm, Pfkp, Pfn1, Pgap1, Pgd, Pggt1b, Pgk1, Pglyrp2, Pgm1, Pgm2, Pgm2l1, Pgm3, Pgp,
Pgrmc2, Pgs1, Phactr2, Phactr4, Phaf1, Phax, Phb2, Phc2, Phc3, Phf1, Phf10, Phf11c, Phf12, Phf19, Phf2, Phf20, Phf20l1, Phf21a, Phf23, Phf3, Phf5a, Phf6, Phip, Phkb, Phkg2,
Phlda3, Phldb2, Phlpp1, Phlpp2, Phospho2, Phtf1, Phtf2, Pi15, Pi4k2b, Pi4ka, Pi4kb, Pias1, Pias2, Pias4, Picalm, Piezo1, Pif1, Piga, Pigc, Pigf, Pigg, Pigk, Pigm, Pign, Pigq,
Pigu, Pigx, Pik3ap1, Pik3c2a, Pik3c2b, Pik3c3, Pik3ca, Pik3cb, Pik3cd, Pik3cg, Pik3ip1, Pik3r1, Pik3r3, Pik3r4, Pikfyve, Pim1, Pim3, Pimreg, Pink1, Pip4k2a, Pip4k2b, Pip4k2c, Pip4p1, Pip4p2, Pip5k1a,
Pip5k1c, Pirb, Pitpna, Pitpnb, Pitpnc1, Pitrm1, Pitx2, Pja2, Pkd1, Pkd2, Pkia, Pkm, Pkmyt1, Pkn1, Pkn2, Pknox1, Pkp4, Pla2g6, Plaa, Plaat3, Plag1, Plagl1, Plagl2, Plcb2, Plcb3,
Plcd1, Plcg1, Plcl1, Plcl2, Plcxd2, Pld1, Plec, Plekha1, Plekha2, Plekha3, Plekha5, Plekha7, Plekha8, Plekhb2, Plekhf2, Plekhg5, Plekhh1, Plekhj1, Plekhm1, Plekhm2, Plekhm3, Plekho2, Plk1, Plk2, Plk3,
Plk4, Plod2, Plod3, Plp2rt, Plpbp, Plpp1, Plpp2, Plpp3, Plrg1, Pls3, Plscr3, Pltp, Plxdc2, Plxna1, Plxna2, Plxna3, Plxnb2, Plxnc1, Plxnd1, Pmaip1, Pmf1, Pml, Pmm2, Pmp22, Pmpca,
Pmpcb, Pms2, Pnisr, Pnma8b, Pnn, Pno1, Pnpla2, Pnpla8, Pnpo, Pnpt1, Pnrc1, Podnl1, Pofut1, Pogk, Poglut1, Poglut2, Poglut3, Pogz, Pola1, Pold3, Pole, Pole2, Polk, Poll, Polm,
Polq, Polr1a, Polr1d, Polr2a, Polr2b, Polr2e, Polr2h, Polr2m, Polr3a, Polr3b, Polr3c, Polr3e, Polr3f, Polr3g, Polr3k, Pom121, Pomgnt1, Pomk, Pon2, Popdc1, Porcn, Postn, Pot1a, Pou2af1, Pou2f1,
Pou2f2, Pou6f1, Ppa1, Ppard, Pparg, Ppargc1b, Ppfia1, Ppfibp1, Pphln1, Pphln1-ps1, Ppib, Ppig, Ppih, Ppil3, Ppil4, Ppm1a, Ppm1b, Ppm1d, Ppm1f, Ppm1g, Ppm1h, Ppm1k, Ppm1l, Ppme1, Ppp1ca,
Ppp1cb, Ppp1r10, Ppp1r11, Ppp1r12a, Ppp1r12c, Ppp1r14c, Ppp1r15b, Ppp1r16b, Ppp1r21, Ppp1r37, Ppp1r3b, Ppp1r3e, Ppp1r7, Ppp1r8, Ppp1r9b, Ppp2ca, Ppp2cb, Ppp2r2a, Ppp2r2d, Ppp2r3a, Ppp2r5a, Ppp2r5c, Ppp2r5d, Ppp2r5e, Ppp3ca,
Ppp3cb, Ppp3cc, Ppp3r1, Ppp4c, Ppp4r3a, Ppp4r3b, Ppp6c, Ppp6r1, Ppp6r3, Ppt1, Ppt2, Pptc7, Ppwd1, Prag1, Prc1, Prdm1, Prdm16, Prdm2, Prdm4, Prdx2, Prdx3, Prdx5, Prep, Prepl, Prex1,
Prf1, Prg4, Prickle3, Prim1, Prim2, Prkaa1, Prkab2, Prkaca, Prkacb, Prkag1, Prkag2, Prkar1a, Prkar2a, Prkca, Prkcb, Prkcd, Prkce, Prkch, Prkci, Prkcq, Prkd3, Prkdc, Prkg2, Prkx, Prmt5,
Prmt6, Prmt9, Prnp, Prorsd1, Pros1, Proser2, Prpf18, Prpf19, Prpf38a, Prpf38b, Prpf39, Prpf4, Prpf40a, Prpf4b, Prpf6, Prpf8, Prps1, Prps1l3, Prps2, Prr11, Prr13, Prr14, Prr14l, Prr15, Prr5,
Prrc1, Prrc2a, Prrc2b, Prrc2c, Prrg1, Prrx1, Prrx2, Prune2, Psap, Psd3, Psd4, Psen1, Psen2, Psip1, Pskh1, Psma1, Psma2, Psma5, Psma7, Psmb2, Psmb4, Psmb7, Psmb8, Psmb9, Psmc1,
Psmc2, Psmc6, Psmd1, Psmd12, Psmd13, Psmd14, Psmd2, Psmd4, Psmd5, Psmd9, Psme2b, Psme3, Psme4, Psmf1, Pspc1, Psph, Ptar1, Ptbp1, Ptbp2, Ptbp3, Ptcd1, Ptcd3, Ptch1, Ptdss1, Ptdss2,
Pten, Pter, Ptger4, Ptges3, Ptgfrn, Ptgir, Ptgr3, Ptgs1, Ptk2, Ptk2b, Ptk7, Ptp4a1, Ptp4a3, Ptpn1, Ptpn11, Ptpn12, Ptpn14, Ptpn2, Ptpn21, Ptpn22, Ptpn23, Ptpn3, Ptpn4, Ptpn5, Ptpn7,
Ptpn9, Ptprc, Ptprd, Ptprg, Ptprm, Ptprs, Ptrh2, Pts, Pttg1ip, Puf60, Pum1, Pum2, Pura, Purb, Purg, Pus1, Pus10, Pvr, Pwwp2a, Pwwp3a, Pwwp3b, Pxdc1, Pxdn, Pxk, Pxmp2,
Pygm, Pygo2, Qars1, Qki, Qpctl, Qrich1, Qser1, Qsox1, R3hcc1l, R3hdm1, R3hdm2, Rab10, Rab11a, Rab11b, Rab11fip1, Rab11fip2, Rab11fip3, Rab12, Rab13, Rab14, Rab18, Rab1a, Rab1b, Rab21, Rab22a,
Rab27a, Rab2a, Rab2b, Rab31, Rab33b, Rab35, Rab39b, Rab3gap1, Rab3gap2, Rab3ip, Rab5b, Rab5c, Rab6a, Rab6b, Rab7, Rab8b, Rabac1, Rabep1, Rabgap1, Rabgap1l, Rabggta, Rabggtb, Rabl2, Rac1, Rac2,
Racgap1, Rack1, Rad17, Rad18, Rad21, Rad23b, Rad50, Rad51b, Rad51c, Rad54b, Rad54l, Rad54l2, Raf1, Rai1, Rai14, Rala, Ralb, Ralbp1, Ralgapa1, Ralgapa2, Ralgapb, Ralgds, Ralgps1, Ralgps2, Raly,
Ramp3, Ranbp10, Ranbp2, Ranbp3, Ranbp6, Ranbp9, Rangap1, Rap1a, Rap1b, Rap1gap2, Rap1gds1, Rap2a, Rap2b, Rap2c, Rapgef2, Rapgef4, Rapgef6, Raph1, Rara, Rarg, Rars1, Rars2, Rasa1, Rasa2, Rasa3,
Rasal2, Rasgef1a, Rasgrp1, Rasl11b, Rasl12, Rassf1, Rassf2, Rassf3, Rassf5, Rassf8, Raver1, Rb1, Rb1cc1, Rbbp4, Rbbp5, Rbbp6, Rbbp7, Rbbp9, Rbfox2, Rbl1, Rbl2, Rbm12, Rbm12b2, Rbm14, Rbm15,
Rbm15b, Rbm18, Rbm22, Rbm24, Rbm25, Rbm26, Rbm27, Rbm33, Rbm34, Rbm38, Rbm39, Rbm4, Rbm43, Rbm4b, Rbm5, Rbm6, Rbms1, Rbms2, Rbms3, Rbpj, Rbsn, Rc3h1, Rc3h2, Rcan3, Rcbtb1,
Rcc1, Rcc2, Rchy1, Rcn2, Rcor1, Rcor3, Rdh10, Rdh11, Rdh14, Rdm1, Rdx, Reck, Reep3, Reep5, Rel, Rela, Relch, Rell1, Reln, Reps1, Rer1, Rere, Resf1, Rest, Retreg1,
Retreg2, Retreg3, Rev3l, Rex1bd, Rexo2, Rfc1, Rfc2, Rfc3, Rfk, Rfwd3, Rfx3, Rfx7, Rgcc, Rgma, Rgmb, Rgp1, Rgs1, Rgs12, Rgs16, Rgs19, Rhbdd1, Rhbdf2, Rhebl1, Rhobtb1, Rhobtb3,
Rhoc, Rhod, Rhof, Rhoq, Rhot1, Rhot2, Ric1, Ric8b, Rictor, Rif1, Rimoc1, Rin2, Rinl, Rint1, Riok1, Riok3, Riox1, Ripk1, Ripor2, Rlf, Rlim, Rmdn1, Rmi1, Rmi2, Rmnd5a,
Rmnd5b, Rmp24, Rnaseh2a, Rnaseh2b, Rnasel, Rnd3, Rnf10, Rnf103, Rnf11, Rnf111, Rnf114, Rnf115, Rnf122, Rnf13, Rnf130, Rnf138, Rnf139, Rnf141, Rnf144b, Rnf145, Rnf149, Rnf150, Rnf152, Rnf157, Rnf167,
Rnf168, Rnf169, Rnf17, Rnf181, Rnf185, Rnf19a, Rnf19b, Rnf2, Rnf20, Rnf213, Rnf216, Rnf217, Rnf24, Rnf26, Rnf38, Rnf4, Rnf41, Rnf44, Rnf6, Rnf7, Rnf8, Rnft1, Rngtt, Rnh1, Rnmt,
Rnpep, Ro60, Rock1, Rock2, Rora, Rp2, Rpa1, Rpa2, Rpa3, Rpe, Rpf2, Rpgrip1l, Rpia, Rpl22, Rpl30, Rpl31, Rpl37, Rpl37a, Rpl4, Rpl7l1, Rpl8, Rpl9, Rplp0, Rpn1, Rpn2,
Rpp38, Rprd2, Rps13, Rps19bp1, Rps20, Rps26, Rps27l, Rps3, Rps5, Rps6ka1, Rps6ka3, Rps6ka4, Rps6ka5, Rps6kb1, Rps6kb2, Rptor, Rpusd4, Rraga, Rragc, Rragd, Rras, Rras2, Rreb1, Rrm1, Rrm2,
Rrn3, Rrp1, Rrp1b, Rrs1, Rsbn1, Rsbn1l, Rsf1, Rsl1d1, Rspry1, Rsrc2, Rsrp1, Rsu1, Rtca, Rtf1, Rtn3, Rtn4, Rtraf, Rubcn, Rufy2, Rufy3, Rundc1, Runx1, Runx2, Runx3, Ruvbl2,
Rxra, Rxylt1, Ryk, Ryr1, S100pbp, S1pr1, S1pr2, Sack1g, Sacm1l, Sacs, Safb, Samd1, Samd10, Samd4, Samd4b, Samd8, Samd9l, Samhd1, Samm50, Samtor, Sanbr, Sap130, Sap30, Sar1a, Sar1b,
Saraf, Sars1, Sart1, Sash1, Sash3, Sass6, Sat1, Satb1, Satb2, Sav1, Saysd1, Sbf1, Sbf2, Sbno1, Sc5d, Scaf11, Scaf4, Scaf8, Scai, Scamp1, Scamp2, Scara5, Scarb2, Scarf2, Scd1,
Scd2, Scfd2, Scml4, Scn5a, Scoc, Scrib, Scrn3, Scx, Scyl1, Scyl2, Scyl3, Sdc2, Sdc4, Sdcbp, Sdccag8, Sde2, Sdf4, Sdha, Sdhaf2, Sdhb, Sdhc, Sdhd, Sec11a, Sec14l1, Sec16a,
Sec22a, Sec22c, Sec23a, Sec23b, Sec23ip, Sec24a, Sec24b, Sec24c, Sec24d, Sec31a, Sec61a2, Sec61b, Sec62, Sec63, Secisbp2l, Seh1l, Sel1l, Selenbp1, Selenof, Selenoh, Selenoi, Selenon, Selenop, Selenos, Selenot,
Sell, Selp, Sema3a, Sema4b, Sema4c, Sema4d, Sema4f, Sema6a, Sema6d, Sema7a, Senp1, Senp2, Senp5, Senp6, Senp7, Sephs1, Sepsecs, Sept2, Septin1, Septin10, Septin11, Septin2, Septin6, Septin7, Septin8,
Septin9, Serbp1, Serf2, Serhl, Serinc1, Serinc3, Serinc5, Serp1, Serpinb6a, Serpinb6b, Serpinb9, Serpine1, Serpine2, Serpinf1, Sertad1, Sertad2, Sesn1, Sesn2, Sesn3, Setbp1, Setd1b, Setd2, Setd5, Setd7, Setx,
Sf1, Sf3a1, Sf3a3, Sf3b1, Sf3b2, Sf3b3, Sf3b4, Sf3b6, Sfi1, Sfmbt1, Sfmbt2, Sfpq, Sfr1, Sft2d2, Sft2d3, Sfxn1, Sfxn3, Sgca, Sgcb, Sgcg, Sgk1, Sgk3, Sgms1, Sgms2, Sgo2a,
Sgpl1, Sgpp1, Sgsm3, Sgtb, Sh2b3, Sh3bgrl, Sh3bgrl2, Sh3bp2, Sh3bp5, Sh3bp5l, Sh3d19, Sh3gl3, Sh3glb1, Sh3kbp1, Sh3pxd2a, Sh3pxd2b, Sh3rf1, Sharpin, Shc1, Shc4, Shcbp1, Shld1, Shoc2, Shprh, Shq1,
Shtn1, Siae, Siah1a, Siah2, Sidt2, Sigirr, Sigmar1, Sik1, Sik2, Sike1, Simc1, Sin3a, Sin3b, Sipa1l1, Sirpa, Sirt1, Sirt4, Sirt7, Siva1, Six4, Ska2, Skap1, Skap2, Ski, Skic3,
Skida1, Skil, Skp1, Skp2, Sla, Slain1, Slain2, Slamf6, Slamf7, Slbp, Slc10a7, Slc11a2, Slc12a2, Slc12a6, Slc12a7, Slc12a9, Slc16a1, Slc16a10, Slc16a2, Slc16a3, Slc16a6, Slc17a5, Slc17a6, Slc17a8, Slc18a2,
Slc19a2, Slc1a5, Slc20a1, Slc20a2, Slc22a23, Slc23a2, Slc25a10, Slc25a11, Slc25a12, Slc25a17, Slc25a23, Slc25a24, Slc25a26, Slc25a28, Slc25a3, Slc25a33, Slc25a36, Slc25a37, Slc25a39, Slc25a4, Slc25a40, Slc25a42, Slc25a44, Slc25a46, Slc25a51,
Slc26a10, Slc26a2, Slc27a1, Slc27a4, Slc29a1, Slc29a2, Slc29a3, Slc2a1, Slc2a3, Slc2a6, Slc30a1, Slc30a4, Slc30a5, Slc30a6, Slc30a7, Slc30a9, Slc31a1, Slc31a2, Slc33a1, Slc35a2, Slc35a3, Slc35a5, Slc35b1, Slc35b3, Slc35b4,
Slc35c1, Slc35d1, Slc35d2, Slc35d3, Slc35e1, Slc35e2, Slc35f5, Slc35g1, Slc36a1, Slc36a4, Slc37a3, Slc37a4, Slc38a1, Slc38a10, Slc38a12, Slc38a2, Slc38a6, Slc38a9, Slc39a10, Slc39a4, Slc39a6, Slc39a9, Slc3a2, Slc40a1, Slc41a1,
Slc41a2, Slc43a2, Slc43a3, Slc44a1, Slc44a2, Slc45a4, Slc46a3, Slc48a1, Slc49a3, Slc4a1ap, Slc4a2, Slc4a7, Slc50a1, Slc52a2, Slc5a3, Slc61a1, Slc6a6, Slc6a8, Slc71a2, Slc72a1, Slc7a1, Slc7a2, Slc7a5, Slc7a6, Slc8a1,
Slc8b1, Slc9a1, Slc9a6, Slc9a7, Slc9a8, Slc9a9, Slco4a1, Slf1, Slf2, Slfn1, Slfn2, Slirp, Slk, Slmap, Slx1b, Slx4ip, Smad1, Smad2, Smad3, Smad4, Smad5, Smad6, Smad7, Smap1, Smap2,
Smarca2, Smarca4, Smarca5, Smarcad1, Smarcc1, Smarcc2, Smarcd1, Smarcd2, Smarcd3, Smc1a, Smc2, Smc3, Smc4, Smc5, Smc6, Smchd1, Smcr8, Smdt1, Smg1, Smg5, Smg6, Smg7, Smim10l2a, Smim12, Smim13,
Smim14, Smim15, Smim7, Smim8, Smoc2, Smpd4, Smpdl3a, Smpdl3b, Smtnl2, Smu1, Smug1, Smurf1, Smurf2, Smyd5, Snai1, Snai2, Snap23, Snap29, Snapc1, Snd1, Snf8, Snip1, Snn, Snrnp200, Snrpa1,
Snrpb, Sntb2, Snupn, Snx10, Snx11, Snx12, Snx13, Snx16, Snx17, Snx18, Snx2, Snx25, Snx27, Snx3, Snx30, Snx33, Snx4, Snx5, Snx7, Snx8, Snx9, Soat1, Sobp, Socs1, Socs2,
Socs3, Socs4, Socs5, Socs6, Socs7, Sod2, Sod3, Son, Sorbs2, Sorbs3, Sorl1, Sos1, Sos2, Sowahc, Sox11, Sox6, Sox9, Sp1, Sp2, Sp3, Spacdr, Spag9, Spart, Spast, Spata1,
Spata13, Spata2, Spats2, Spcs2, Spcs3, Specc1, Specc1l, Spen, Spg11, Spg21, Spice1, Spidr, Spin1, Spin4, Spink5, Spint2, Spire1, Spn, Spopl, Spp1, Sppl2a, Sppl3, Spred1, Spred3, Spring1,
Sprtn, Spry1, Spry2, Spsb1, Sptan1, Sptbn1, Sptlc2, Sptssa, Spty2d1, Sqstm1, Srbd1, Srcap, Srd5a1, Srd5a3, Srebf1, Srebf2, Srek1, Srek1ip1, Srf, Srfbp1, Srgap2, Srgap3, Srgn, Sri, Srp14,
Srp54c, Srp68, Srp72, Srp9, Srpk1, Srpk2, Srpra, Srr, Srrm1, Srrm2, Srrt, Srsf1, Srsf10, Srsf11, Srsf2, Srsf5, Srsf6, Srsf7, Srsf9, Ss18, Ss18l1, Ssb, Ssbp2, Ssbp3, Ssh1,
Ssh2, Sspn, Ssr1, Ssr2, Ssr3, Ssrp1, Ssu72, St13, St3gal1, St3gal4, St3gal5, St3gal6, St6gal1, St8sia1, St8sia4, Stag1, Stag2, Stam, Stam2, Stap1, Stard13, Stard4, Stard6, Stard7, Stard9,
Stat1, Stat2, Stat3, Stat4, Stat5b, Stat6, Stau1, Stau2, Stbd1, Stc1, Steap2, Steep1, Stil, Stim2, Stimate, Sting1, Stip1, Stk10, Stk11, Stk11ip, Stk16, Stk17b, Stk24, Stk26, Stk3,
Stk35, Stk38, Stk39, Stk4, Stk40, Stom, Ston2, Stradb, Strap, Strip1, Strn, Strn3, Strn4, Stt3a, Stt3b, Stx12, Stx16, Stx3, Stx6, Stx7, Stxbp1, Stxbp3, Stxbp5, Styxl2, Sucla2,
Suclg1, Suco, Sufu, Sugt1, Sumf1, Sumo1, Sun1, Sun2, Suox, Supt16, Supt20, Supt4a, Supt5, Supt6, Supt7l, Surf1, Surf4, Susd3, Susd6, Suv39h1, Suv39h2, Suz12, Svil, Swap70, Swt1,
Syap1, Syde1, Syde2, Sympk, Syncrip, Syne1, Syne2, Syne3, Syne4, Synj1, Synj2, Synpo, Synpo2, Synrg, Sypl1, Sys1, Syt11, Sytl2, Szrd1, Szt2, Tab2, Tab3, Tacc1, Tacc2, Tacc3,
Tada1, Taf1, Taf13, Taf1a, Taf1b, Taf3, Taf4, Taf4b, Taf5, Taf9b, Tagln2, Tanc1, Tanc2, Tango6, Tank, Taok1, Taok2, Tap1, Tapt1, Tardbp, Tars1, Tasl, Tasor, Tasor2, Tasp1,
Tax1bp1, Tbc1d1, Tbc1d10b, Tbc1d12, Tbc1d13, Tbc1d14, Tbc1d15, Tbc1d20, Tbc1d22b, Tbc1d23, Tbc1d24, Tbc1d2b, Tbc1d30, Tbc1d31, Tbc1d4, Tbc1d5, Tbc1d8, Tbc1d8b, Tbc1d9b, Tbcb, Tbccd1, Tbce, Tbcel, Tbk1, Tbkbp1,
Tbl1x, Tbl1xr1, Tbl2, Tbpl1, Tbrg1, Tbx15, Tbx18, Tbx21, Tcaim, Tcea1, Tceal8, Tceal9, Tceanc, Tcerg1, Tcf12, Tcf20, Tcf25, Tcf4, Tcf7l2, Tcirg1, Tcp1, Tcp11l2, Tcta, Tdp2, Tdrd3,
Tdrkh, Tead1, Tead3, Tec, Tecr, Tefm, Tenm3, Tent2, Tent4a, Tent4b, Tent5a, Tent5c, Tep1, Tepsin, Terf1, Terf2ip, Tes, Tet1, Tet2, Tet3, Tex10, Tex15, Tex2, Tex261, Tex30,
Tfam, Tfap4, Tfcp2, Tfdp1, Tfe3, Tfeb, Tfg, Tfip11, Tfrc, Tgds, Tgfb1, Tgfb2, Tgfb3, Tgfbr1, Tgfbr2, Tgfbr3, Tgif1, Tgm2, Tgoln1, Tgs1, Thada, Thap1, Thap12, Thap2, Thap4,
Thbs1, Thbs2, Themis, Thg1l, Thnsl1, Thoc1, Thoc2, Thoc2l, Thoc3, Thoc5, Thoc7, Thop1, Thra, Thumpd1, Thumpd3, Thy1, Tia1, Tiam1, Tigd2, Timm44, Timm8b, Timm9, Timp1, Timp2, Timp3,
Tiparp, Tipin, Tiprl, Tjp1, Tjp3, Tk1, Tkfc, Tkt, Tlcd1, Tle4, Tlk1, Tlk2, Tln1, Tln2, Tlr4, Tm4sf1, Tm6sf1, Tm9sf1, Tm9sf2, Tm9sf3, Tma7, Tmbim6, Tmc6, Tmc8, Tmcc1,
Tmcc3, Tmco1, Tmed5, Tmed7, Tmed8, Tmed9, Tmeff1, Tmem101, Tmem106b, Tmem109, Tmem11, Tmem119, Tmem123, Tmem126b, Tmem127, Tmem128, Tmem129, Tmem131, Tmem131l, Tmem135, Tmem138, Tmem147, Tmem154, Tmem161b, Tmem163,
Tmem164, Tmem165, Tmem167, Tmem167b, Tmem168, Tmem170, Tmem170b, Tmem175, Tmem18, Tmem181a, Tmem182, Tmem183a, Tmem184b, Tmem185b, Tmem186, Tmem209, Tmem214, Tmem229b, Tmem230, Tmem234, Tmem243, Tmem245, Tmem248, Tmem256, Tmem258,
Tmem259, Tmem263, Tmem268, Tmem33, Tmem38a, Tmem38b, Tmem39b, Tmem45a, Tmem47, Tmem50b, Tmem59, Tmem62, Tmem63b, Tmem64, Tmem65, Tmem68, Tmem69, Tmem70, Tmem71, Tmem87a, Tmem87b, Tmem94, Tmem97, Tmem98, Tmem9b,
Tmf1, Tmod3, Tmpo, Tmsb10, Tmtc2, Tmub2, Tmx1, Tmx3, Tmx4, Tnf, Tnfaip1, Tnfaip3, Tnfaip8, Tnfaip8l1, Tnfaip8l2, Tnfrsf13b, Tnfrsf18, Tnfrsf1a, Tnfrsf1b, Tnfrsf21, Tnfrsf22, Tnfrsf26, Tnfrsf4, Tnfsf11, Tnfsf14,
Tnfsf8, Tnik, Tnks, Tnks2, Tnnc1, Tnni1, Tnnt1, Tnnt2, Tnnt3, Tnpo1, Tnpo2, Tnpo3, Tnrc18, Tnrc6a, Tnrc6b, Tnrc6c, Tns1, Tns2, Tns3, Tob1, Tob2, Togaram1, Tollip, Tomm20, Tomm22,
Tomm40l, Tomm70a, Top1, Top2a, Top2b, Topbp1, Topors, Tor1aip1, Tor1aip2, Tor1b, Tor3a, Tor4a, Tox, Tox4, Tpcn1, Tpcn2, Tpd52l2, Tpm1, Tpm3, Tpm4, Tpp1, Tpp2, Tpr, Tpra1, Tprg1l,
Tpst1, Tpst2, Tpx2, Tra2a, Trabd, Trabd2b, Tradd, Traf1, Traf2, Traf3ip2, Traf3ip3, Traf6, Traf7, Trafd1, Trak1, Trak2, Tram1, Trap1, Trappc10, Trappc11, Trappc13, Trappc14, Trappc2, Trappc3, Trappc4,
Trappc5, Trappc8, Trerf1, Trib1, Trib2, Trim13, Trim2, Trim21, Trim23, Trim24, Trim25, Trim27, Trim28, Trim30d, Trim32, Trim33, Trim35, Trim36, Trim37, Trim41, Trim44, Trim56, Trim59, Trim63, Trim8,
Trio, Trip10, Trip11, Trip12, Trip13, Trir, Trmt10b, Trmt11, Trmt1l, Trmt2b, Trmt5, Trmt6, Trp53, Trp53bp1, Trp53bp2, Trp53inp1, Trp53inp2, Trpc4ap, Trpm7, Trps1, Trrap, Tsc1, Tsc2, Tsc22d1, Tsc22d2,
Tsc22d3, Tsg101, Tshz1, Tsn, Tsnax, Tspan12, Tspan13, Tspan2, Tspan32, Tspan5, Tspan9, Tspo, Tspyl1, Tsr1, Ttbk2, Ttc13, Ttc14, Ttc17, Ttc19, Ttc21b, Ttc27, Ttc28, Ttc3, Ttc33, Ttc38,
Ttc39b, Ttc4, Ttc7b, Ttc8, Ttc9, Ttc9c, Tti1, Ttk, Ttll12, Ttll4, Ttll5, Ttn, Ttpal, Ttyh2, Ttyh3, Tuba1b, Tuba4a, Tubb4b, Tubb6, Tube1, Tubgcp5, Tubgcp6, Tulp3, Tulp4, Tusc2,
Tut1, Tut4, Tut7, Tvp23b, Twf1, Twnk, Twsg1, Txlna, Txn2, Txndc11, Txndc12, Txndc16, Txndc17, Txndc5, Txndc9, Txnip, Txnl1, Txnrd1, Tyk2, Tyms, U2surp, Uba1, Uba2, Uba3, Uba5,
Uba6, Uba7, Ubac1, Ubald1, Ubald2, Ubap1, Ubap2, Ubap2l, Ubash3a, Ubc, Ube2a, Ube2b, Ube2c, Ube2d1, Ube2d2a, Ube2d3, Ube2e1, Ube2e2, Ube2f, Ube2g1, Ube2h, Ube2j1, Ube2k, Ube2l3, Ube2n,
Ube2o, Ube2q1, Ube2q2, Ube2w, Ube2z, Ube3a, Ube3b, Ube3c, Ube4a, Ube4b, Ubfd1, Ubiad1, Ubl3, Ubl4a, Ubl7, Ublcp1, Ubn1, Ubn2, Ubp1, Ubqln1, Ubqln2, Ubr1, Ubr2, Ubr3, Ubr4,
Ubr5, Ubr7, Ubtd1, Ubxn2b, Ubxn4, Ubxn7, Uchl3, Uchl5, Uck2, Ucp2, Uevld, Ufd1, Ufl1, Ufsp2, Ugcg, Ugdh, Uggt1, Uggt2, Ugp2, Uhmk1, Uhrf1, Uhrf2, Uimc1, Ulk1, Ulk2,
Umad1, Unc119b, Unc13d, Unc45b, Unc50, Unc5b, Unc93b1, Ung, Unk, Unkl, Upf1, Upf2, Uqcc1, Uqcr10, Uqcrb, Uqcrc1, Uqcrc2, Uqcrh, Urb1, Urb2, Uri1, Usf3, Uso1, Usp10, Usp12,
Usp13, Usp14, Usp15, Usp16, Usp19, Usp2, Usp21, Usp22, Usp24, Usp25, Usp28, Usp3, Usp31, Usp32, Usp33, Usp34, Usp36, Usp37, Usp38, Usp4, Usp40, Usp42, Usp45, Usp46, Usp47,
Usp48, Usp49, Usp5, Usp53, Usp54, Usp6nl, Usp7, Usp8, Usp9x, Uspl1, Utp14b, Utp15, Utp18, Utp20, Utp23, Utp25, Utp4, Utp6, Utrn, Uty, Uxs1, Vamp1, Vamp2, Vamp3, Vangl1,
Vangl2, Vapa, Vapb, Vasn, Vasp, Vat1, Vav1, Vav2, Vav3, Vbp1, Vcan, Vcl, Vcpip1, Vcpkmt, Vdac1, Vdac2, Vezf1, Vezt, Vgll3, Vgll4, Vhl, Vim, Vipas39, Virma, Vkorc1,
Vkorc1l1, Vldlr, Vma12, Vma21, Vmn1r66, Vmp1, Vopp1, Vps11, Vps13a, Vps13b, Vps13c, Vps13d, Vps25, Vps26a, Vps26c, Vps29, Vps35, Vps35l, Vps37a, Vps39, Vps41, Vps4b, Vps50, Vps52, Vps53,
Vps54, Vrk1, Vrk3, Vsir, Vta1, Vwa8, Wac, Wapl, Wars1, Was, Wasf2, Washc4, Wasl, Wbp11, Wbp1l, Wbp2, Wbp4, Wdcp, Wdfy1, Wdfy2, Wdfy3, Wdfy4, Wdr1, Wdr13, Wdr19,
Wdr20, Wdr24, Wdr26, Wdr3, Wdr33, Wdr35, Wdr37, Wdr4, Wdr43, Wdr44, Wdr45, Wdr47, Wdr48, Wdr5, Wdr59, Wdr6, Wdr7, Wdr81, Wdr82, Wdr89, Wee1, Wfs1, Wipf1, Wipf2, Wipi2,
Wiz, Wls, Wnk1, Wrn, Wsb1, Wsb2, Wtap, Wwc2, Wwp1, Wwp2, Wwtr1, Xab2, Xbp1, Xiap, Xirp2, Xk, Xpa, Xpc, Xpnpep1, Xpnpep3, Xpo1, Xpo4, Xpo6, Xpo7, Xpot,
Xpr1, Xrcc2, Xrcc4, Xrcc6, Xrn1, Xrn2, Xtbd1, Yaf2, Yap1, Yars2, Ybx1, Yeats2, Yes1, Yif1b, Yipf1, Yipf2, Yipf3, Yipf4, Yipf5, Yipf6, Yju2b, Ykt6, Ylpm1, Yme1l1, Yod1,
Ypel2, Ypel3, Ypel4, Ythdc1, Ythdc2, Ythdf1, Ythdf2, Ythdf3, Ywhab, Ywhae, Ywhaz, Yy1, Zap70, Zbed6, Zbtb1, Zbtb10, Zbtb11, Zbtb18, Zbtb20, Zbtb21, Zbtb24, Zbtb25, Zbtb26, Zbtb33, Zbtb34,
Zbtb35, Zbtb37, Zbtb38, Zbtb39, Zbtb4, Zbtb40, Zbtb41, Zbtb43, Zbtb44, Zbtb45, Zbtb46, Zbtb47, Zbtb5, Zbtb6, Zbtb7a, Zbtb7b, Zbtb7c, Zbtb8os, Zbtb9, Zc2hc1a, Zc3h12d, Zc3h14, Zc3h4, Zc3h6, Zc3h7a,
Zc3h7b, Zc3h8, Zc3hav1, Zc3hav1l, Zcchc14, Zcchc2, Zcchc24, Zcchc4, Zcchc7, Zcchc8, Zdhhc1, Zdhhc13, Zdhhc15, Zdhhc16, Zdhhc17, Zdhhc18, Zdhhc2, Zdhhc20, Zdhhc21, Zdhhc6, Zdhhc8, Zdhhc9, Zeb1, Zeb2, Zer1,
Zfand3, Zfand4, Zfand6, Zfat, Zfc3h1, Zfhx3, Zfhx4, Zfp1, Zfp106, Zfp110, Zfp119a, Zfp119b, Zfp120, Zfp141, Zfp142, Zfp143, Zfp148, Zfp157, Zfp160, Zfp169, Zfp207, Zfp212, Zfp213, Zfp217, Zfp236,
Zfp24, Zfp251, Zfp26, Zfp263, Zfp273, Zfp275, Zfp280b, Zfp280c, Zfp280d, Zfp281, Zfp282, Zfp292, Zfp296, Zfp317, Zfp318, Zfp319, Zfp322a, Zfp326, Zfp329, Zfp334, Zfp346, Zfp354c, Zfp36, Zfp362, Zfp365,
Zfp367, Zfp36l1, Zfp36l2, Zfp384, Zfp386, Zfp395, Zfp397, Zfp398, Zfp407, Zfp408, Zfp41, Zfp410, Zfp422, Zfp438, Zfp445, Zfp449, Zfp451, Zfp456, Zfp458, Zfp46, Zfp462, Zfp467, Zfp472, Zfp473, Zfp507,
Zfp512, Zfp512b, Zfp513, Zfp516, Zfp518a, Zfp518b, Zfp52, Zfp53, Zfp532, Zfp54, Zfp568, Zfp58, Zfp580, Zfp592, Zfp597, Zfp599, Zfp60, Zfp607a, Zfp608, Zfp609, Zfp617, Zfp62, Zfp622, Zfp638, Zfp639,
Zfp644, Zfp646, Zfp65, Zfp652, Zfp654, Zfp655, Zfp664, Zfp677, Zfp689, Zfp69, Zfp697, Zfp703, Zfp706, Zfp707, Zfp708, Zfp709, Zfp715, Zfp72, Zfp729a, Zfp729b, Zfp738, Zfp740, Zfp747l1, Zfp748, Zfp770,
Zfp772, Zfp777, Zfp780b, Zfp788, Zfp790, Zfp800, Zfp81, Zfp827, Zfp830, Zfp831, Zfp85, Zfp865, Zfp87, Zfp871, Zfp874a, Zfp874b, Zfp9, Zfp91, Zfp933, Zfp948, Zfp954, Zfp955b, Zfp958, Zfp959, Zfp961,
Zfpm1, Zfr, Zfta, Zfx, Zfyve1, Zfyve16, Zfyve21, Zfyve26, Zfyve9, Zhx1, Zhx2, Zhx3, Zic1, Zim1, Zkscan1, Zkscan3, Zkscan6, Zkscan8, Zmat2, Zmat3, Zmiz1, Zmpste24, Zmym1, Zmym2, Zmym3,
Zmym4, Zmym5, Zmynd11, Zmynd8, Znfx1, Zng1, Znhit1, Znrf1, Znrf2, Znrf3, Zpr1, Zranb1, Zranb2, Zranb3, Zrsr2, Zscan12, Zscan21, Zscan29, Zswim3, Zswim4, Zswim6, Zswim8, Zup1, Zwilch, Zwint,
Zxdc, Zyg11b, Zzef1, Zzz3

microRNA: mmu-miR-106a-5p
